Organism: Drosophila melanogaster
Source: Gene Ontology annotations
Aspect: cellular component
Evidence codes: IBA biological aspect of ancestor; IDA direct assay

Genes annotated directly (2):
- Eps-15 (Epidermal growth factor receptor pathway substrate clone 15): is active in, IDA (part of neuromuscular junction) PMID:17620409
- lap (like-AP180): is active in, IBA

GO term: extrinsic component of presynaptic endocytic zone membrane
The component of the presynaptic endocytic zone membrane consisting of gene products and protein complexes that are loosely bound to one of its surfaces, but not integrated into the hydrophobic region.
Identifier: GO:0098894
Parent terms: is a extrinsic component of presynaptic membrane; part of presynaptic endocytic zone membrane
